# normal superoxide dismutase activity

Organism: Schizosaccharomyces pombe
Source: PomBase single-locus phenotype annotations

A molecular function phenotype in which the observed rate of superoxide dismutase activity is normal (i.e. indistinguishable from wild type).

Genes whose perturbation gives this phenotype (1):
- sod2 (manganese superoxide dismutase): sod2-K25Q,K121Q,K126Q,K156Q,K175Q (amino_acid_mutation, Not assayed or wild type, Enzyme assay data) PMID:21295010; sod2-K25R,K121R,K126R,K156R,K175R (amino_acid_mutation, Not assayed or wild type, Enzyme assay data) PMID:21295010

Identifier: FYPO:0003361
Parent terms: is a normal catalytic activity
